IRX1 (iroquois homeobox 1)
Homo sapiens, ChEA3 tissue library, other lower GI

Content: genes co-expressed with the factor in samples of this tissue

Co-expressed genes (300):
SLC34A1, SLC12A1, TMEM72, PRR35, AQP2, SLC22A8, GC, CLCNKA, TMEM174, UGT2B17, SLC17A3, FOXI1, AMBP, UMOD, SLC22A12, CLCNKB, NAT8, SLC22A6, APOA5, SLC22A7, HP, CTD-2005D20.1, UGT2B7, PGLYRP2, ATP6V1G3,
UGT1A6, CH507-152C13.3, UGT1A4, HPX, C3P1, UGT2B10, KNG1, HAO1, FGA, ITIH3, ITIH1, CYP4A11, UGT2B4, UGT2B28, RP11-704M14.2, SERPINC1, MAT1A, UGT2B15, APCS, RP11-468N14.3, APOH, CYP2A6, CYP2E1, UGT2B24P, UGT2B27P,
UGT1A9, SERPINA11, CRP, APOC4-APOC2, C9, F9, APOA2, RP11-1267H10.3, RP11-618I10.4, RP4-608O15.3, TF, UGT2B11, UGT1A3, HRG, UGT1A8, KCNJ1, UGT1A10, ASGR2, AHSG, IGKV1OR22-1, C8A, IGHV3OR16-12, DAO, UGT1A12P, HPD,
RPL17P11, AC114812.9, ITIH4, DTNA, PLG, CRTAC1, FGG, BAAT, UGT2A1, UGT1A1, SLC25A47, DPYS, IGKV1D-35, FOXI2, OGDHL, UGT1A2P, UGT1A7, SLC4A9, IGKV2-28, IGLV3-25, MS4A12, BHMT, IGHJ3, IGHV1OR15-2, IGKV1OR2-108,
IGHV3-36, IGHV3-48, RP11-468N14.5, IGLV3-1, UGT2A3, SPOPL, RP11-294C11.5, IGHV1-67, IGHJ1, UGT1A5, IGLV3-10, CFHR4, AC114812.10, ZNF773, IGLV3-27, SAA4, PON1, IGKV1D-39, IGHJ4, IGKV3-11, FGB, IGHV3-30, UGT1A13P, IGHJ3P, UGT2A3P7,
IGHV3-33, ADH1C, ADH4, IGHV3-19, LYRM2, HMGCS2, IGHV1OR15-9, PRODH2, IGKV3-7, IGKV3-15, IGHV3-47, IGHV1-3, USP40, IGHV3-49, MROH2A, IGKV1-5, IGHV1-45, TMPRSS11E, IGKV1-9, GDF2, RP11-1267H10.4, IGKV6-21, UGT2B25P, IGHV2-5, RP11-468N14.09,
CFHR5, RP11-812E19.14, IGHV5-51, VTN, C8B, UGT2B29P, ORM1, PROSER1, IGHJ2, ATP6V0A4, IGKV2D-24, SLC17A2, MBL2, CA2, IGHV3-62, CYP2C8, IGLV2-18, IGHV1-18, IGKV6D-21, IGKV2D-40, IGHV3-35, RP11-468N14.7, IGHV1-46, CEACAM7, CFHR2,
RP11-812E19.9, SLC22A1, AQP10, IGHJ5, IGKV1D-8, IGLV3-21, CLCA4, IGLV2-34, AC114812.5, IGHV3-38, IGHV3-20, CH17-224D4.1, IGKV3D-20, HPR, IGHV3-66, IGHV3-25, CYP2S1, TAT, IGKV3-20, F2, AC136616.2, IGKV1-33, GIP, IGHV3-74, GLS2,
IGHV3-71, IGHV3OR15-7, IGLV3-19, IGHV4-28, AC243734.1, IGLJ3, RP11-293I14.2, RP11-618I10.3, IGHV3-21, AMPD1, IGLV7-43, IGKV1-6, AZGP1, IGLV4-69, RP13-644M16.5, TRAV27, IGHV3-23, OTOP2, UNCX, IGLC3, IGLV5-37, ZNF511-PRAP1, IGLV4-60, IGLV3-17, IGLJ2,
IGLV2-5, RP11-1166P10.8, IGLV1-44, IGHV1-69-2, HJV, IGLV2-11, CTXN3, FTCD, IGLC1, IGHV3-53, UGT1A11P, IGKV2-24, IGKV2D-18, XXBAC-BPG116M5.17, CA1, CPN1, IGHV3-41, IGLV2-8, HAO2, DNAJB3P, RP11-468N14.1, ATP6V1B1, NXPE4, IGKV1D-43, IGLV1-40,
IGLJ1, TMEM176B, DKK4, IGKV1-27, IGKV1OR9-1, IGLC2, AC141272.1, SERPINA7, AL513122.2, RP11-790I12.6, IGKV1-17, RP11-618I10.1, IGLV1-41, IGKV2-26, IGHV3-6, AC009286.1, IGLC7, GHRH, DHRS9, IGLV1-47, IGKV1-37, SERPIND1, IGKV1D-27, IL2RG, IGLV8-61,
IGHV4-61, FAM30B, IGKV1D-13, PGM1, CTC-429P9.4, RASGRP2, IGFALS, IGKV1OR2-11, IGKV1OR2-9, IGHV3-72, IGHV7-56, MS4A18, IGHV1-69, RP11-400G3.5, AP000445.1, IGLV3-29, HLA-DRB1, CTD-2007N20.1, CH17-212P11.8, CYP1A1, IGKV1OR2-6, CPB2, IGHV1-17, CEACAM5, PRDM16
